Relations of Homo sapiens APP in curated interaction databases, through Pathway Commons (part 3 of 4)

APP interacts with MOB1A (BioGRID) [PMID 21832049]; MOB1B (BioGRID) [PMID 21832049]; MOB3A (BioGRID) [PMID 21832049]; MOB3C (BioGRID) [PMID 21832049]; MOBP (BioGRID) [PMID 21832049]; MOGAT3 (BioGRID) [PMID 21832049]; MORF4L1 (BioGRID) [PMID 21832049]; MOV10 (IntAct/BioGRID) [PMID 25959826]; MPG (BioGRID) [PMID 21832049]; MPHOSPH6 (IntAct) [PMID 32814053]; MPI (BioGRID) [PMID 21832049]; MPND (IntAct) [PMID 32814053]; MPP3 (BioGRID) [PMID 21832049]; MPV17L (BioGRID) [PMID 21832049]; MRAP2 (BioGRID) [PMID 21832049]; MRM3 (BioGRID) [PMID 21244100, 21832049]; MROH8 (BioGRID) [PMID 21832049]; MRPL1 (BioGRID) [PMID 21832049]; MRPL10 (BioGRID) [PMID 21832049]; MRPL11 (BioGRID) [PMID 21832049]; MRPL19 (BioGRID) [PMID 21832049]; MRPL20 (BioGRID) [PMID 21832049]; MRPL24 (BioGRID) [PMID 21244100, 21832049]; MRPL27 (BioGRID) [PMID 21832049]; MRPL28 (BioGRID) [PMID 21832049].
APP interacts with MRPL3 (BioGRID) [PMID 21244100, 21832049]; MRPL34 (BioGRID) [PMID 21244100, 21832049]; MRPL35 (BioGRID) [PMID 21244100, 21832049]; MRPL48 (BioGRID) [PMID 21832049]; MRPL49 (BioGRID) [PMID 21244100, 21832049]; MRPL52 (BioGRID) [PMID 21832049]; MRPL53 (BioGRID) [PMID 21832049]; MRPL58 (BioGRID) [PMID 21832049]; MRPS18A (BioGRID) [PMID 21244100, 21832049]; MRPS2 (BioGRID) [PMID 21832049]; MRPS24 (BioGRID) [PMID 21832049]; MRPS6 (BioGRID) [PMID 21832049]; MRPS9 (IntAct) [PMID 31413325, 35914814]; MRRF (BioGRID) [PMID 21832049]; MRTFA (IntAct) [PMID 32814053]; MS4A2 (BioGRID) [PMID 21832049]; MSI1 (BioGRID) [PMID 21832049]; MSL3 (BioGRID) [PMID 21832049]; MSMB (BioGRID) [PMID 21832049]; MSTN (BioGRID) [PMID 21832049]; MT-ATP6 (IntAct/BioGRID) [PMID 25959826, 26045787]; MT-CO1 (IntAct) [PMID 29610859]; MT-RNR2 (HPRD) [PMID 12895653]; MTCP1 (BioGRID) [PMID 21832049]; MTERF3 (BioGRID) [PMID 21832049].
APP interacts with MTERF4 (BioGRID) [PMID 21832049]; MTFMT (BioGRID) [PMID 21244100, 21832049]; MTG1 (BioGRID) [PMID 21244100, 21832049]; MTMR14 (BioGRID) [PMID 21832049]; MTRES1 (BioGRID) [PMID 21832049]; MTRFR (BioGRID) [PMID 21832049]; MTURN (BioGRID) [PMID 21832049]; MUC1 (IntAct/BioGRID) [PMID 32296183]; MUCL3 (BioGRID) [PMID 21832049]; MVB12A (BioGRID) [PMID 21832049]; MX1 (BioGRID) [PMID 21832049]; MXD1 (BioGRID) [PMID 21832049]; MXI1 (BioGRID) [PMID 21832049]; MYBBP1A (BioGRID) [PMID 21244100, 21832049]; MYC (BioGRID) [PMID 21244100]; MYH9 (IntAct) [PMID 16049941]; MYL1 (BioGRID) [PMID 21832049]; MYL10 (BioGRID) [PMID 21832049]; MYL5 (BioGRID) [PMID 21832049]; MYNN (IntAct) [PMID 31413325, 35914814]; MYO18A (IntAct) [PMID 21368882]; MYOT (BioGRID) [PMID 21244100, 21832049]; MYOZ1 (BioGRID) [PMID 21832049]; MZT2A (BioGRID) [PMID 21832049]; NAA10 (IntAct) [PMID 32814053].
APP interacts with NAA25 (BioGRID) [PMID 21832049]; NAA80 (BioGRID) [PMID 21832049]; NAAA (BioGRID) [PMID 21832049]; NAALADL2 (BioGRID) [PMID 21832049]; NACA (IntAct) [PMID 32814053]; NAE1 (BIND/IntAct/BioGRID/HPRD) [PMID 8626687, 32814053]; NAGA (BioGRID) [PMID 21832049]; NAPA (BioGRID) [PMID 21832049]; NAPG (BioGRID) [PMID 20205790]; NARF (BioGRID) [PMID 21832049]; NAT2 (BioGRID) [PMID 21832049]; NAV1 (BioGRID) [PMID 21832049]; NBL1 (IntAct) [PMID 32814053]; NBPF3 (BioGRID) [PMID 21832049]; NCBP3 (BioGRID) [PMID 21832049]; NCR1 (BioGRID) [PMID 21244100]; NCSTN (BIND/BioGRID/HPRD) [PMID 10993067, 16096062]; NDEL1 (BioGRID) [PMID 21832049]; NDP (BioGRID) [PMID 21832049]; NDUFA2 (BioGRID) [PMID 21832049]; NDUFA4 (IntAct/BioGRID) [PMID 21832049, 30664241]; NDUFA5 (BioGRID) [PMID 21832049]; NDUFAF7 (BioGRID) [PMID 21832049]; NDUFB1 (BioGRID) [PMID 21832049]; NDUFB3 (BioGRID) [PMID 21832049].
APP interacts with NDUFB6 (BioGRID) [PMID 21832049]; NDUFS1 (BioGRID) [PMID 31536960]; NDUFS2 (BioGRID) [PMID 21832049]; NDUFS3 (BioGRID) [PMID 31536960]; NDUFS4 (BioGRID) [PMID 21832049]; NDUFS6 (BioGRID) [PMID 31536960]; NDUFV1 (BioGRID) [PMID 31536960]; NDUFV2 (IntAct) [PMID 32814053]; NEBL (IntAct) [PMID 32814053]; NECAB1 (BioGRID) [PMID 21832049]; NECAB3 (BioGRID/HPRD) [PMID 12780348, 21832049]; NECAP1 (BioGRID) [PMID 21832049]; NECAP2 (BioGRID) [PMID 21832049]; NEDD9 (BioGRID) [PMID 21832049]; NEFH (IntAct) [PMID 32814053]; NEFL (IntAct/BioGRID/HPRD) [PMID 16049941, 25241761]; NEIL1 (BioGRID) [PMID 21244100, 21832049]; NEK11 (BioGRID) [PMID 21832049]; NELFA (BioGRID) [PMID 21832049]; NEPRO (IntAct/BioGRID) [PMID 28514442]; NET1 (BioGRID) [PMID 21832049]; NETO1 (BioGRID) [PMID 23621516]; NF1 (IntAct/BioGRID/HPRD) [PMID 16374483]; NFKBIB (BioGRID) [PMID 21832049]; NFYA (BioGRID) [PMID 21832049].
APP interacts with NGF (IntAct) [PMID 32814053]; NGFR (IntAct/DIP/BioGRID) [PMID 19225519, 19334058, 19710315]; NGLY1 (BioGRID) [PMID 21832049]; NID1 (HPRD) [PMID 11376898]; NIM1K (BioGRID) [PMID 21832049]; NIP7 (IntAct/BioGRID) [PMID 25959826]; NKIRAS1 (BioGRID) [PMID 21832049]; NLN (BioGRID) [PMID 21832049]; NLRP2 (BioGRID) [PMID 21832049]; NME2 (IntAct/BioGRID) [PMID 28514442, 33961781]; NME3 (BioGRID) [PMID 21832049]; NME6 (BioGRID) [PMID 21832049]; NME8 (BioGRID) [PMID 21832049]; NMNAT1 (BioGRID) [PMID 21832049]; NMNAT2 (BioGRID) [PMID 21832049]; NMRK1 (BioGRID) [PMID 21832049]; NMRK2 (BioGRID) [PMID 21832049]; NMT2 (BioGRID) [PMID 21832049]; NMU (BioGRID) [PMID 33961781]; NNAT (BioGRID) [PMID 21832049]; NNMT (BioGRID) [PMID 21832049]; NNT (BioGRID) [PMID 31536960]; NOB1 (BioGRID) [PMID 21244100, 21832049]; NOC2L (BioGRID) [PMID 21832049]; NOL11 (BioGRID) [PMID 21832049].
APP interacts with NOL12 (BioGRID) [PMID 21832049]; NOL7 (BioGRID) [PMID 21244100, 21832049]; NOLC1 (BioGRID) [PMID 21244100, 21832049]; NOP16 (BioGRID) [PMID 21244100, 21832049]; NOS1AP (BioGRID) [PMID 21832049]; NOS3 (BioGRID) [PMID 21163940]; NOTCH1 (BioGRID) [PMID 16175584, 17368826]; NOTCH4 (IntAct) [PMID 32814053]; NOVA1 (BioGRID) [PMID 21832049]; NPL (BioGRID) [PMID 21832049]; NPM1 (BioGRID) [PMID 21832049]; NR1D1 (BioGRID) [PMID 21832049]; NR1H3 (BioGRID) [PMID 21832049]; NR4A2 (IntAct) [PMID 32814053]; NRAS (IntAct/BioGRID) [PMID 30194290]; NRG1 (IntAct) [PMID 32814053]; NRIP1 (BioGRID) [PMID 21832049]; NRSN1 (BioGRID) [PMID 33961781]; NSD2 (BioGRID) [PMID 21244100, 21832049]; NSF (IntAct/HPRD) [PMID 16049941]; NSFL1C (IntAct/BioGRID) [PMID 25959826]; NSRP1 (BioGRID) [PMID 21832049]; NTM (BioGRID) [PMID 21832049]; NTMT1 (BioGRID) [PMID 21244100, 21832049]; NTRK1 (IntAct) [PMID 28197073].
APP interacts with NTRK3 (BioGRID) [PMID 21832049]; NUAK1 (BioGRID) [PMID 21832049]; NUAK2 (BioGRID) [PMID 21244100, 21832049]; NUCB1 (IntAct) [PMID 32814053]; NUDT16L1 (BioGRID) [PMID 21832049]; NUDT16L2P (BioGRID) [PMID 21832049]; NUDT9 (BioGRID) [PMID 21832049]; NUMB (IntAct/BioGRID/HPRD) [PMID 12011466, 21832049, 25241761, 32814053]; NUMBL (HPRD) [PMID 12011466]; NUP50 (BioGRID) [PMID 21832049]; NUP62CL (BioGRID) [PMID 21832049]; NUSAP1 (BioGRID) [PMID 21244100, 21832049]; NXF2 (BioGRID) [PMID 21832049]; NXF2B (BioGRID) [PMID 21832049]; NXPE3 (BioGRID) [PMID 21832049]; NXT2 (BioGRID) [PMID 21832049]; OARD1 (BioGRID) [PMID 21832049]; OAS2 (BioGRID) [PMID 21832049]; OAT (IntAct) [PMID 32814053]; OBSL1 (IntAct/BioGRID) [PMID 28514442, 33961781]; OCEL1 (BioGRID) [PMID 21244100, 21832049]; OCIAD2 (BioGRID) [PMID 21832049]; ODAM (BioGRID) [PMID 21832049]; ODF2 (BioGRID) [PMID 21832049]; ODF2L (BioGRID) [PMID 21832049].
APP interacts with ODF4 (BioGRID) [PMID 21832049]; OLFM1 (BioGRID) [PMID 21832049]; OLFM3 (BioGRID) [PMID 21832049]; OLFM4 (BioGRID) [PMID 21832049]; OLFML2A (BioGRID) [PMID 21244100, 21832049]; OPA1 (BioGRID) [PMID 21244100, 21832049]; OPA3 (BioGRID) [PMID 21832049]; OPTN (BioGRID) [PMID 25126727]; OR2W1 (BioGRID) [PMID 21244100, 21832049]; OR4D6 (BioGRID) [PMID 21244100, 21832049]; OR6B3 (BioGRID) [PMID 21244100]; OR7A5 (BioGRID) [PMID 21832049]; ORC3 (BioGRID) [PMID 21832049]; ORC4 (BioGRID) [PMID 21832049]; ORC6 (BioGRID) [PMID 21832049]; ORMDL1 (BioGRID) [PMID 21832049]; ORMDL3 (BioGRID) [PMID 21832049]; OSBPL11 (BioGRID) [PMID 21244100, 21832049]; OSBPL5 (BioGRID) [PMID 21832049]; OSM (BioGRID) [PMID 21832049]; OSTCP1 (BioGRID) [PMID 21832049]; OSTF1 (BioGRID) [PMID 21832049]; OTUB1 (IntAct) [PMID 32814053]; OTUB2 (BioGRID) [PMID 21832049]; OTX2 (BioGRID) [PMID 21244100, 21832049].
APP interacts with OXSM (BioGRID) [PMID 21832049]; OXSR1 (BioGRID) [PMID 21832049]; P2RX6 (BioGRID) [PMID 21832049]; P2RY2 (BioGRID) [PMID 21832049]; P4HA1 (BioGRID) [PMID 31536960]; PABIR1 (BioGRID) [PMID 21832049]; PABPC1 (IntAct) [PMID 32814053]; PABPC3 (BioGRID) [PMID 21832049]; PACRG (BioGRID) [PMID 21832049]; PADI4 (BioGRID) [PMID 21832049]; PAEP (BioGRID) [PMID 21832049]; PAGR1 (BioGRID) [PMID 21832049]; PAIP2 (BioGRID) [PMID 21832049]; PAK1 (BioGRID) [PMID 21832049]; PAK2 (BioGRID) [PMID 21832049]; PAK4 (IntAct/BioGRID) [PMID 21832049, 32814053]; PAK6 (BioGRID) [PMID 21244100, 21832049]; PAPSS2 (BioGRID) [PMID 21832049]; PARD6A (BioGRID) [PMID 21244100]; PARD6B (BioGRID) [PMID 21832049]; PARK7 (IntAct) [PMID 32814053]; PARP15 (BioGRID) [PMID 21832049]; PARP3 (BioGRID) [PMID 21832049]; PARVA (BioGRID) [PMID 21832049]; PARVG (BioGRID) [PMID 21832049].
APP interacts with PASD1 (BioGRID) [PMID 21832049]; PATL1 (BioGRID) [PMID 21244100, 21832049]; PAX6 (IntAct) [PMID 31413325, 35914814]; PAXIP1 (IntAct/BioGRID) [PMID 21163940, 32814053]; PAXX (BioGRID) [PMID 21832049]; PBRM1 (BioGRID) [PMID 21832049]; PCBD1 (IntAct/BioGRID) [PMID 20195357]; PCBD2 (BioGRID) [PMID 21244100, 21832049]; PCBP1 (BioGRID) [PMID 21832049]; PCDHA7 (BioGRID) [PMID 21832049]; PCDHGA12 (BioGRID) [PMID 21832049]; PCDHGC3 (BioGRID) [PMID 21832049]; PCDHGC5 (BioGRID) [PMID 21832049]; PCIF1 (BioGRID) [PMID 21832049]; PCK1 (BioGRID) [PMID 21832049]; PCK2 (BioGRID) [PMID 21832049]; PCM1 (IntAct/BioGRID) [PMID 31413325, 32062451, 35914814]; PCNT (IntAct/BioGRID) [PMID 30021884]; PCYT1B (BioGRID) [PMID 21832049]; PDAP1 (BioGRID) [PMID 21832049]; PDCD7 (BioGRID) [PMID 21832049]; PDE1A (BioGRID) [PMID 21832049]; PDE4D (BioGRID) [PMID 21832049]; PDE6H (BioGRID) [PMID 21832049]; PDGFRA (IntAct) [PMID 32814053].
APP interacts with PDGFRB (IntAct) [PMID 32814053]; PDHB (BioGRID) [PMID 31536960]; PDIA3 (IntAct/BioGRID) [PMID 15896298, 21832049, 32814053]; PDIA6 (IntAct) [PMID 32814053]; PDK1 (IntAct) [PMID 32814053]; PDK3 (BioGRID) [PMID 21832049]; PDPK1 (BioGRID) [PMID 21832049]; PDS5B (BioGRID) [PMID 21832049]; PDSS2 (BioGRID) [PMID 21832049]; PDYN (BioGRID) [PMID 21832049]; PDZD4 (BioGRID) [PMID 21244100, 21832049]; PDZD9 (BioGRID) [PMID 21832049]; PDZK1 (BioGRID) [PMID 21832049]; PDZK1IP1 (IntAct) [PMID 32814053]; PEG3 (IntAct) [PMID 31413325, 35914814]; PELI3 (BioGRID) [PMID 21832049]; PES1 (BioGRID) [PMID 21244100]; PEX2 (BioGRID) [PMID 21832049]; PFKFB1 (BioGRID) [PMID 21832049]; PFKL (BioGRID) [PMID 21832049]; PGAM1 (IntAct/BioGRID/HPRD) [PMID 16049941, 32814053]; PGAM5 (IntAct) [PMID 30664241]; PGM1 (BioGRID) [PMID 21832049]; PGM3 (BioGRID) [PMID 21832049]; PHACTR4 (BioGRID) [PMID 21832049].
APP interacts with PHAF1 (BioGRID) [PMID 21832049]; PHF10 (IntAct) [PMID 32814053]; PHF20L1 (BioGRID) [PMID 21832049]; PHF7 (BioGRID) [PMID 21244100, 21832049]; PHF8 (BioGRID) [PMID 21244100, 21832049]; PHGDH (IntAct/BioGRID) [PMID 21832049, 30664241]; PHLDA1 (BioGRID) [PMID 21832049]; PHLDA3 (BioGRID) [PMID 21832049]; PHYH (BioGRID) [PMID 21832049]; PHYHD1 (BioGRID) [PMID 21244100, 21832049]; PI4K2A (BioGRID) [PMID 21163940]; PIAS4 (IntAct) [PMID 32814053]; PIBF1 (BioGRID) [PMID 21832049]; PIGG (BioGRID) [PMID 21832049]; PIGO (BioGRID) [PMID 21832049]; PIK3CB (IntAct) [PMID 32814053]; PIK3CG (IntAct) [PMID 32814053]; PIK3R1 (IntAct) [PMID 32814053]; PIK3R2 (BioGRID) [PMID 21832049]; PIK3R5 (BioGRID) [PMID 21832049]; PIKFYVE (BioGRID) [PMID 21832049, 26125944]; PIM1 (BioGRID) [PMID 21832049]; PIMREG (BioGRID) [PMID 21244100, 21832049]; PIN1 (IntAct/HPRD) [PMID 16554819, 32814053]; PINK1 (IntAct) [PMID 32814053].
APP interacts with PINX1 (BioGRID) [PMID 21244100]; PIP4K2C (BioGRID) [PMID 21832049]; PIP5K1A (BioGRID) [PMID 21832049]; PKIA (IntAct) [PMID 21527912]; PKM (BioGRID) [PMID 21832049]; PKN1 (IntAct) [PMID 32814053]; PKNOX1 (BioGRID) [PMID 21832049]; PLA1A (BioGRID) [PMID 21832049]; PLA2G4C (BioGRID) [PMID 21832049]; PLA2G4D (BioGRID) [PMID 21832049]; PLAAT1 (BioGRID) [PMID 21832049]; PLAAT5 (BioGRID) [PMID 21832049]; PLAT (BioGRID) [PMID 18925455]; PLAU (IntAct) [PMID 32814053]; PLBD1 (BioGRID) [PMID 21832049]; PLCD1 (BioGRID) [PMID 21832049]; PLCD4 (BioGRID) [PMID 21832049]; PLD1 (IntAct) [PMID 32814053]; PLD2 (IntAct) [PMID 32814053]; PLEKHF2 (BioGRID) [PMID 21832049]; PLEKHG2 (BioGRID) [PMID 21244100, 21832049]; PLEKHJ1 (BioGRID) [PMID 21832049]; PLEKHO2 (BioGRID) [PMID 21832049]; PLIN3 (BioGRID) [PMID 21832049]; PLK1 (IntAct/BioGRID) [PMID 21244100, 21832049, 32814053].
APP interacts with PLK2 (BioGRID) [PMID 21832049]; PLP1 (IntAct/BioGRID) [PMID 26960425]; PLPP1 (IntAct) [PMID 32814053]; PLPP3 (BioGRID) [PMID 21832049]; PLRG1 (BioGRID) [PMID 21244100, 21832049]; PLS3 (BioGRID) [PMID 21832049]; PLSCR1 (IntAct/BioGRID) [PMID 21832049, 32814053]; PML (BioGRID) [PMID 33849647]; PNKD (BioGRID) [PMID 21244100, 21832049]; PNKP (BioGRID) [PMID 21832049]; PNMA8A (BioGRID) [PMID 21832049]; PNP (IntAct) [PMID 32814053]; PNPO (BioGRID) [PMID 21832049]; PNRC2 (BioGRID) [PMID 21244100]; PODN (BioGRID) [PMID 21832049]; POGK (BioGRID) [PMID 21832049]; POGZ (BioGRID) [PMID 21832049]; POLA2 (BioGRID) [PMID 21832049]; POLD3 (BioGRID) [PMID 21244100, 21832049]; POLDIP2 (BioGRID) [PMID 21832049]; POLE3 (BioGRID) [PMID 21832049]; POLH (BioGRID) [PMID 21832049]; POLI (BioGRID) [PMID 21832049]; POLL (BioGRID) [PMID 21244100, 21832049]; POLR2F (BioGRID) [PMID 21832049].
APP interacts with POLR2K (BioGRID) [PMID 21832049]; POLR3C (BioGRID) [PMID 21832049]; POMC (BioGRID) [PMID 21832049]; POMGNT2 (BioGRID) [PMID 21832049]; POMZP3 (BioGRID) [PMID 21832049]; POP7 (BioGRID) [PMID 21832049]; POPDC2 (BIND); POR (BioGRID) [PMID 31536960]; POU2AF2 (BioGRID) [PMID 21832049]; POU2F1 (BioGRID) [PMID 21832049]; PP2D1 (BioGRID) [PMID 21244100, 21832049]; PPAN (BioGRID) [PMID 21244100, 21832049]; PPARG (BioGRID) [PMID 21832049]; PPFIBP2 (BioGRID) [PMID 21244100, 21832049]; PPHLN1 (BioGRID) [PMID 21832049]; PPIA (IntAct/BioGRID/HPRD) [PMID 16049941, 21832049, 32814053]; PPID (BioGRID/HPRD) [PMID 18806802, 21832049, 21958963]; PPIL2 (BioGRID) [PMID 21832049]; PPP1CA (IntAct) [PMID 32814053]; PPP1CC (BioGRID) [PMID 21832049, 23531501]; PPP1R10 (BioGRID) [PMID 21244100]; PPP1R14A (BioGRID) [PMID 21832049]; PPP1R17 (BioGRID) [PMID 21832049]; PPP1R2 (IntAct) [PMID 32814053]; PPP1R3C (BioGRID) [PMID 21832049].
APP interacts with PPP1R8 (BioGRID) [PMID 21832049]; PPP2CA (IntAct) [PMID 32814053]; PPP2R2A (IntAct) [PMID 32814053]; PPP2R2B (IntAct) [PMID 32814053]; PPP2R5A (IntAct) [PMID 32814053]; PPP2R5C (BioGRID) [PMID 21832049]; PPP2R5E (BioGRID) [PMID 21832049]; PPP3CC (IntAct/BioGRID) [PMID 21832049, 32814053]; PPP5C (BioGRID) [PMID 21832049]; PPP6R2 (BioGRID) [PMID 21832049]; PQBP1 (BioGRID) [PMID 21832049]; PRAM1 (IntAct/BioGRID) [PMID 21163940]; PRDM16-DT (BioGRID) [PMID 21832049]; PRDX1 (IntAct) [PMID 30664241]; PRDX2 (BioGRID) [PMID 21832049]; PRDX5 (BioGRID) [PMID 21832049]; PRG2 (BioGRID) [PMID 33961781]; PRICKLE2 (BioGRID) [PMID 21244100, 21832049]; PRKAB1 (BioGRID) [PMID 21832049]; PRKACA (IntAct) [PMID 32814053]; PRKACB (IntAct) [PMID 32814053]; PRKACG (IntAct) [PMID 32814053]; PRKAG2 (IntAct) [PMID 32814053]; PRKAR2A (IntAct/BioGRID) [PMID 25959826]; PRKCD (IntAct/BioGRID) [PMID 21832049, 32814053].
APP interacts with PRKCE (IntAct) [PMID 32814053]; PRKCG (BioGRID) [PMID 21832049]; PRKCI (BioGRID) [PMID 21832049]; PRKDC (IntAct) [PMID 30664241]; PRKN (IntAct/BioGRID) [PMID 19610108, 22954671, 32814053]; PRKRIP1 (BioGRID) [PMID 21832049]; PRNP (IntAct) [PMID 16286452, 23236467, 24028865, 32814053]; PROSER2 (BioGRID) [PMID 21832049]; PRPF38A (BioGRID) [PMID 21832049]; PRPF4 (BioGRID) [PMID 21832049]; PRPS1 (IntAct) [PMID 32814053]; PRPSAP2 (BioGRID) [PMID 21832049]; PRR14 (BioGRID) [PMID 21244100, 21832049]; PRR15 (BioGRID) [PMID 21832049]; PRR16 (BioGRID) [PMID 21832049]; PRRC1 (BioGRID) [PMID 21832049]; PRRC2B (BioGRID) [PMID 21832049]; PRSS1 (BIND); PRSS2 (HPRD) [PMID 8478942]; PRSS23 (BioGRID) [PMID 21832049]; PRSS3 (HPRD) [PMID 11827488]; PRSS33 (BioGRID) [PMID 21832049]; PRXL2A (BioGRID) [PMID 21832049]; PSAP (IntAct) [PMID 32814053]; PSAT1 (BioGRID) [PMID 21832049].
APP interacts with PSEN1 (BIND/IntAct/DIP/BioGRID/HPRD) [PMID 9223340, 10078972, 10593990, 10801777, 11083918, 12196555 and 7 more]; PSEN2 (BIND/IntAct/BioGRID/HPRD) [PMID 9223340, 10078972, 21163940, 32814053]; PSENEN (IntAct) [PMID 32814053]; PSMA1 (BioGRID) [PMID 21832049]; PSMA5 (BioGRID) [PMID 21832049]; PSMA7 (BioGRID) [PMID 21832049]; PSMB4 (BioGRID) [PMID 21832049]; PSMB8 (IntAct) [PMID 32814053]; PSMC1 (BioGRID) [PMID 21832049]; PSMC3 (IntAct) [PMID 32814053]; PSMD11 (BioGRID) [PMID 21832049]; PSMD4 (BioGRID) [PMID 21832049]; PSMD5 (BioGRID) [PMID 21832049]; PSME1 (BioGRID) [PMID 21832049]; PSME2 (BioGRID) [PMID 21832049]; PSRC1 (BioGRID) [PMID 21244100, 21832049]; PTBP1 (BioGRID) [PMID 21832049]; PTBP3 (BioGRID) [PMID 21832049]; PTCD2 (IntAct/BioGRID) [PMID 28514442]; PTGDR (BioGRID) [PMID 21832049]; PTGER2 (IntAct) [PMID 24069330]; PTGIS (BioGRID) [PMID 21832049]; PTGR3 (BioGRID) [PMID 21832049]; PTGS2 (BioGRID) [PMID 14724276]; PTK2 (BioGRID) [PMID 21832049].
APP interacts with PTK2B (IntAct) [PMID 32814053]; PTK6 (BioGRID) [PMID 21832049]; PTMS (BioGRID) [PMID 21832049]; PTP4A1 (BioGRID) [PMID 21832049]; PTPA (BioGRID) [PMID 21832049]; PTPN12 (BioGRID) [PMID 21244100, 21832049]; PTPN2 (IntAct/BioGRID) [PMID 27880917]; PTPN7 (BioGRID) [PMID 21832049]; PTPRG (BIND); PTPRO (BioGRID) [PMID 21832049]; PTTG2 (BioGRID) [PMID 21244100, 21832049]; PUM3 (BioGRID) [PMID 21244100]; PURG (BioGRID) [PMID 21244100]; PUS7L (BioGRID) [PMID 21832049]; PUSL1 (BioGRID) [PMID 21832049]; PWP1 (BioGRID) [PMID 21832049]; PXK (BIND); PYCR2 (BioGRID) [PMID 21832049]; PYM1 (BioGRID) [PMID 21832049]; PYROXD1 (BioGRID) [PMID 21832049]; QARS1 (BioGRID) [PMID 21832049]; QKI (BioGRID) [PMID 21832049]; QPCTL (BioGRID) [PMID 21832049]; QRICH1 (BioGRID) [PMID 15923395]; QTRT1 (IntAct/BioGRID) [PMID 28514442, 33961781].
APP interacts with R3HDML (BioGRID) [PMID 21832049]; RAB10 (IntAct/BioGRID) [PMID 21832049, 30664241]; RAB11A (IntAct) [PMID 30664241]; RAB11B (BioGRID) [PMID 21832049]; RAB13 (IntAct/BioGRID) [PMID 26960425]; RAB14 (BioGRID) [PMID 21832049]; RAB1B (BioGRID) [PMID 21832049]; RAB26 (BioGRID) [PMID 21832049]; RAB27A (BioGRID) [PMID 21832049]; RAB28 (BioGRID) [PMID 21832049]; RAB2B (BioGRID) [PMID 21832049]; RAB35 (BioGRID) [PMID 21832049]; RAB38 (BioGRID) [PMID 21832049]; RAB39A (BioGRID) [PMID 21832049]; RAB3A (BioGRID) [PMID 21163940]; RAB3D (BioGRID) [PMID 21832049]; RAB40B (BioGRID) [PMID 21832049]; RAB43 (BioGRID) [PMID 21832049]; RAB5C (BioGRID) [PMID 21832049]; RAB6A (IntAct) [PMID 32814053]; RAB6B (IntAct) [PMID 23737971]; RAB7B (BioGRID) [PMID 21832049]; RAB8B (BioGRID) [PMID 21832049]; RABAC1 (BioGRID) [PMID 21832049]; RABL3 (BioGRID) [PMID 21832049].
APP interacts with RAC1 (IntAct) [PMID 32814053]; RAD51AP1 (BioGRID) [PMID 21244100, 21832049]; RAD51C (BioGRID) [PMID 21832049]; RAF1 (IntAct) [PMID 32814053]; RAG1 (BioGRID) [PMID 21244100]; RAI2 (BioGRID) [PMID 21832049]; RALGPS1 (BioGRID) [PMID 21832049]; RANBP9 (IntAct/BioGRID) [PMID 19251705, 32814053]; RAP1B (BioGRID) [PMID 21832049]; RAPGEFL1 (BioGRID) [PMID 21832049]; RARA (BioGRID) [PMID 21832049]; RARB (BIND); RASA1 (BioGRID) [PMID 21832049]; RASA3 (BioGRID) [PMID 21832049]; RASD1 (IntAct) [PMID 32814053]; RASGRP2 (BioGRID) [PMID 21832049]; RASGRP3 (BioGRID) [PMID 21832049]; RASL10B (BioGRID) [PMID 21832049]; RASL11B (BioGRID) [PMID 21832049]; RASL12 (BioGRID) [PMID 21832049]; RASSF3 (BioGRID) [PMID 21832049]; RASSF8 (BioGRID) [PMID 21832049]; RBBP4 (IntAct) [PMID 30664241]; RBCK1 (BioGRID) [PMID 21832049]; RBM11 (BioGRID) [PMID 21244100].
APP interacts with RBM34 (BioGRID) [PMID 21244100]; RBM39 (BioGRID) [PMID 21832049]; RBM42 (BioGRID) [PMID 21244100, 21832049]; RBM4B (BioGRID) [PMID 21832049]; RBM8A (BioGRID) [PMID 21832049]; RBMS3 (BIND); RBPJ (BioGRID) [PMID 21832049]; RBPJL (BioGRID) [PMID 21832049]; RBSN (BIND); RBX1 (BioGRID) [PMID 21832049]; RCAN1 (BioGRID) [PMID 21832049]; RCBTB1 (BioGRID) [PMID 21832049]; RCHY1 (BioGRID) [PMID 34091597]; RCOR3 (BioGRID) [PMID 21832049]; RD3 (BioGRID) [PMID 21832049]; REG1A (BioGRID) [PMID 21832049]; RELN (BioGRID) [PMID 19515914, 24599114, 27531658]; RER1 (IntAct/BioGRID) [PMID 25959826]; RET (BioGRID) [PMID 32062451]; RETREG1 (BioGRID) [PMID 21832049]; RETSAT (BioGRID) [PMID 21832049]; REV3L (IntAct) [PMID 31413325, 35914814]; RFWD3 (BioGRID) [PMID 21832049]; RFX5 (BioGRID) [PMID 21244100]; RGL1 (BioGRID) [PMID 21832049].
APP interacts with RGS1 (BioGRID) [PMID 21832049]; RGS10 (BioGRID) [PMID 21832049]; RGS14 (BioGRID) [PMID 21832049]; RGS18 (BioGRID) [PMID 21832049]; RGS3 (BioGRID) [PMID 21832049]; RGS5 (BioGRID) [PMID 21832049]; RHOA (IntAct) [PMID 32814053]; RHOU (BioGRID) [PMID 31871319]; RIMS4 (BioGRID) [PMID 21832049]; RING1 (BioGRID) [PMID 21832049]; RIOK1 (BioGRID) [PMID 21832049]; RIOK2 (BioGRID) [PMID 21832049]; RIOX2 (BioGRID) [PMID 21832049]; RIT2 (BioGRID) [PMID 21832049]; RITA1 (BioGRID) [PMID 21244100, 21832049]; RLBP1 (BioGRID) [PMID 21832049]; RMND5A (BioGRID) [PMID 21832049]; RNASE11 (BioGRID) [PMID 21832049]; RND1 (BioGRID) [PMID 31871319]; RNF11 (IntAct/BioGRID) [PMID 21832049, 32814053]; RNF111 (IntAct) [PMID 32814053]; RNF112 (IntAct) [PMID 32814053]; RNF115 (BioGRID) [PMID 21832049]; RNF123 (IntAct) [PMID 31413325, 35914814]; RNF138 (BioGRID) [PMID 21832049].
APP interacts with RNF151 (BioGRID) [PMID 21832049]; RNF183 (BioGRID) [PMID 21832049]; RNF185 (BioGRID) [PMID 21832049]; RNF2 (BioGRID) [PMID 24457600]; RNF32 (IntAct/BioGRID) [PMID 21163940, 21244100, 21832049]; RNF34 (BioGRID) [PMID 21832049]; RNF41 (BioGRID) [PMID 21832049]; RNMT (BioGRID) [PMID 35831314]; RNPC3 (BioGRID) [PMID 21832049]; ROBO3 (BioGRID) [PMID 21244100]; ROCK2 (IntAct) [PMID 32814053]; ROPN1L (BioGRID) [PMID 21832049]; ROR1 (BioGRID) [PMID 21832049]; RP9 (BioGRID) [PMID 21832049]; RPA2 (BioGRID) [PMID 21832049]; RPA4 (BioGRID) [PMID 21832049]; RPAP3 (BioGRID) [PMID 21832049]; RPF2 (BioGRID) [PMID 21832049]; RPL10A (IntAct/BioGRID) [PMID 25959826]; RPL11 (BioGRID) [PMID 21244100]; RPL12 (BioGRID) [PMID 21832049]; RPL23 (BioGRID) [PMID 21832049]; RPL23A (BIND); RPL26L1 (IntAct/BioGRID) [PMID 25959826]; RPL28 (IntAct) [PMID 32814053].
APP interacts with RPL30 (BioGRID) [PMID 21244100, 21832049]; RPL31 (BioGRID) [PMID 21244100, 21832049]; RPL34 (BioGRID) [PMID 21832049]; RPL36 (BioGRID) [PMID 21244100, 21832049]; RPL37 (BioGRID) [PMID 21832049]; RPL37A (BioGRID) [PMID 21832049]; RPL3L (BioGRID) [PMID 21244100, 21832049]; RPL41 (BioGRID) [PMID 21244100, 21832049]; RPLP0 (IntAct/BioGRID) [PMID 25959826]; RPLP1 (IntAct/BioGRID) [PMID 25959826]; RPN1 (IntAct/BioGRID) [PMID 30664241, 32788342, 34079125]; RPS10 (BioGRID) [PMID 21244100, 21832049]; RPS11 (BioGRID) [PMID 21244100, 21832049]; RPS12 (BioGRID) [PMID 21832049]; RPS14 (BioGRID) [PMID 21832049]; RPS16 (BioGRID) [PMID 21244100, 21832049]; RPS18 (BioGRID) [PMID 21244100, 21832049]; RPS19 (BioGRID) [PMID 21244100, 21832049]; RPS20 (BioGRID) [PMID 21832049]; RPS21 (BioGRID) [PMID 21832049]; RPS25 (BioGRID) [PMID 21832049]; RPS26 (BioGRID) [PMID 21244100, 21832049]; RPS27A (BioGRID) [PMID 21832049]; RPS6KA2 (IntAct) [PMID 32814053]; RPS6KA5 (BioGRID) [PMID 21832049].
APP interacts with RPS6KA6 (BioGRID) [PMID 21832049]; RPS6KB1 (IntAct/BioGRID) [PMID 21832049, 32814053]; RPS9 (BioGRID) [PMID 21832049]; RPUSD2 (BioGRID) [PMID 21244100, 21832049]; RRAGB (BioGRID) [PMID 21832049]; RRP15 (BioGRID) [PMID 21832049]; RSL1D1 (BioGRID) [PMID 21244100]; RSPH10B2 (BioGRID) [PMID 21832049]; RSPH3 (BioGRID) [PMID 21832049]; RSRC2 (BioGRID) [PMID 21832049]; RSRP1 (BioGRID) [PMID 21832049]; RSU1 (BioGRID) [PMID 21832049]; RTF1 (BioGRID) [PMID 21244100, 21832049]; RTKN (BioGRID) [PMID 21832049]; RTL1 (IntAct) [PMID 30664241]; RTL8A (BioGRID) [PMID 21832049]; RTL8C (BioGRID) [PMID 21832049]; RUFY3 (BioGRID) [PMID 21832049]; RUSC1 (BioGRID) [PMID 21832049]; RUVBL2 (BioGRID) [PMID 21832049]; RWDD2B (BioGRID) [PMID 21832049]; RXFP3 (BioGRID) [PMID 21832049]; S100A16 (BioGRID) [PMID 21832049]; S100A8 (BioGRID) [PMID 21832049]; S100B (IntAct) [PMID 32814053].
APP interacts with S1PR1 (BioGRID) [PMID 21244100]; SAE1 (BioGRID) [PMID 21832049]; SAMHD1 (BioGRID) [PMID 21832049]; SANBR (BioGRID) [PMID 21832049]; SAR1A (BioGRID) [PMID 21832049]; SART1 (BioGRID) [PMID 21244100, 21832049]; SASH3 (BioGRID) [PMID 21832049]; SAT1 (IntAct) [PMID 32814053]; SAXO4 (BioGRID) [PMID 21832049]; SCAMP3 (IntAct/BioGRID) [PMID 21832049, 30664241]; SCARA3 (IntAct) [PMID 32814053]; SCARB1 (IntAct) [PMID 32814053]; SCD (BioGRID) [PMID 21832049]; SCEL (BioGRID) [PMID 21244100, 21832049]; SCHIP1 (BIND); SCO2 (BioGRID) [PMID 21832049]; SCYL1 (BioGRID) [PMID 21832049]; SDC1 (IntAct/BioGRID) [PMID 21832049, 32814053]; SDF4 (BioGRID) [PMID 21832049]; SEC24C (BioGRID) [PMID 21832049]; SEC61B (BioGRID) [PMID 34079125]; SEC62 (BioGRID) [PMID 34079125]; SECISBP2 (BioGRID) [PMID 21244100, 21832049]; SENP1 (BioGRID) [PMID 21244100, 21832049]; SENP2 (BioGRID) [PMID 21244100, 21832049].